# peripheral artery disease

Organism: Rattus norvegicus
Source: Rat Genome Database disease ontology annotations
Evidence codes: IEP expression pattern; ISO sequence orthology

An artery disease that is characterized by build up of plaque in the arteries that carry blood to your head, organs, and limbs.

Genes annotated directly (16):
- Adipoq (adiponectin, C1Q and collagen domain containing): ISO PMID:16321391
- Agxt (alanine--glyoxylate aminotransferase): ISO from ClinVar PMID:25741868
- B2m (beta-2 microglobulin): severity, ISO PMID:21314441
- Bmp2 (bone morphogenetic protein 2): ISO from CTD PMID:27082954
- Bmp8a (bone morphogenetic protein 8a): ISO from CTD PMID:27082954
- Ccn1 (cellular communication network factor 1): severity, ISO PMID:33222686
- Dab2ip (DAB2 interacting protein): ISO PMID:20622881
- Gch1 (GTP cyclohydrolase 1): treatment, ISO PMID:31623833
- Mthfr (methylenetetrahydrofolate reductase): susceptibility, ISO PMID:16274479
- Npy (neuropeptide Y): ISO PMID:21468772
- Npy1r (neuropeptide Y receptor Y1): ISO PMID:21468772
- Npy2r (neuropeptide Y receptor Y2): ISO PMID:21468772
- Npy5r (neuropeptide Y receptor Y5): ISO PMID:21468772
- P2ry12 (purinergic receptor P2Y12): ISO PMID:14662702
- Serpine1 (serpin family E member 1): ISO PMID:9201602
- Trpa1 (transient receptor potential cation channel, subfamily A, member 1): IEP PMID:26441669

Identifier: DOID:0050830
Synonyms: peripheral arterial disease; peripheral arterial diseases; peripheral artery diseases
Parent terms: is a artery disease; is a atherosclerosis; is a peripheral vascular disease
